Compound: CT52923
Species: Homo sapiens
Database: Probes & Drugs

Targets (5):
- KIT (KIT proto-oncogene, receptor tyrosine kinase): biochemical pActivity 6.66; cellular pActivity 5.75
- KDR (kinase insert domain receptor): biochemical pActivity 4.76
- PDGFRB (platelet derived growth factor receptor beta): cellular pActivity 7.05
- PDGFRA (platelet derived growth factor receptor alpha): biochemical pActivity 6.68; cellular pActivity 4.59
- FLT3 (fms related receptor tyrosine kinase 3): biochemical pActivity 4.83
